Organism: Homo sapiens
Source: miEAA, miRTarBase mature

microRNAs (4):
hsa-miR-3662, hsa-miR-4635, hsa-miR-122-5p, hsa-miR-488-3p

microRNA set: EFCAB6
